Gene set: PMC8390679-41467 2021 25186 MOESM5 ESM.xlsx-KDM5B-Members Of The KDM5B Regulon As Identified By SCENIC KDM5B
Species: Homo sapiens
Database: Enrichr library Rummagene transcription factors
Study: PMC8390679
Set type: gene sets mined from supplementary tables of open-access papers
Resource: https://rummagene.com/

Genes (115):
ABCD3, AGTRAP, ALPL, ARL4A, ASPM, ATG4C, ATXN7, CAMKV, CCDC181, CCDC39, CDC7, CENPH, CEP70, CEP85, CFAP97, CLSTN1, CMBL, CMTM8, CNTNAP2, COG2, COPG2, DDAH1, DISP1, DNAJB14, DNAJB6,
DUSP23, EPHB3, EVC2, FBXO42, FNDC3B, G3BP2, GABPA, GATAD2B, GNL3, GSK3B, HEMK1, HENMT1, HLTF, INTU, IQGAP2, ISG15, KCTD3, LAMB1, LFNG, LGI2, LRBA, LRRN1, MACF1, MEGF6, MEPCE,
MIER3, MLF1, MNMIP1, MRPS6, MXD4, NAPEPLD, NBEAL2, NFE2L3, NIT1, NOL9, NPTX2, OTUD7B, PALLD, PEF1, PFKFB4, PHTF1, PIK3R4, PKD2, POR, POT1, PURB, QSOX1, RAB42, RAF1, RAI14,
RAPGEF2, RBM15, REST, RIMOC1, RIT1, RPL4, RUMY1, RUMY2, RUMY3, RUMY4, SBDS, SDE2, SETDB1, SFPQ, SHC1, SRRM1, ST6GAL1, SVBP, TADA3, TBCE, TEC, TFB2M, TMEM222, TMUB1, TRABD2B,
UBE2G2, UBN2, UROD, VPS41, VPS50, WARS2, WDR48, YIPF1, ZBTB11, ZBTB8A, ZC3H11A, ZC3H11B, ZNF445, ZNHIT1, ZRANB2
